Organism: Mus musculus
Source: miEAA, miRPathDB GO Cellular component mature

microRNAs (8):
mmu-miR-1191b-3p, mmu-miR-1224-5p, mmu-miR-126a-5p, mmu-miR-186-5p, mmu-miR-1901, mmu-miR-3058-5p, mmu-miR-3074-1-3p, mmu-miR-7650-3p

microRNA set: plasma membrane
